GO term: CDP-diacylglycerol biosynthetic process
Species: Sus scrofa
Database: Gene Ontology annotations
Description: The chemical reactions and pathways resulting in the formation of CDP-diacylglycerol, CDP-1,2-diacylglycerol, a substance composed of diacylglycerol in glycosidic linkage with cytidine diphosphate.
Identifier: GO:0016024
Synonyms: CDP-diacylglycerol anabolism; CDP-diacylglycerol biosynthesis; CDP-diacylglycerol formation; CDP-diacylglycerol synthesis
Parent terms: is a CDP-diacylglycerol metabolic process; is a glycerophospholipid biosynthetic process
Aspect: biological process
Evidence codes: IBA biological aspect of ancestor; IEA electronic annotation

Genes annotated directly (4):
- CDS1 (CDP-diacylglycerol synthase 1): involved in, IBA; IEA
- CDS2 (CDP-diacylglycerol synthase 2): involved in, IBA; IEA
- GPAM (glycerol-3-phosphate acyltransferase, mitochondrial): involved in, IEA
- TAMM41 (TAM41 mitochondrial translocator assembly and maintenance homolog): involved in, IBA; IEA
